Relations of Homo sapiens RTN2 in curated interaction databases, through Pathway Commons

RTN2 interacts with APEX1 (BioGRID) [PMID 28986522]; ATP1B3 (IntAct/BioGRID) [PMID 26186194, 28514442]; ATP1B4 (IntAct/BioGRID) [PMID 26186194, 28514442, 33961781]; BACE1 (HPRD) [PMID 15286784]; C11orf87 (BioGRID) [PMID 33961781]; CD63 (BioGRID) [PMID 33961781]; CMTM5 (BioGRID) [PMID 33961781]; COPA (BioGRID) [PMID 35271311]; COPB2 (BioGRID) [PMID 35271311]; FAM241A (BioGRID) [PMID 33961781]; FANCG (BioGRID) [PMID 14499622]; FPR2 (IntAct/BioGRID) [PMID 28514442, 33961781]; GP5 (BioGRID) [PMID 33961781]; GYPB (IntAct/BioGRID) [PMID 28514442, 33961781]; ICAM2 (IntAct/BioGRID) [PMID 26186194, 28514442, 33961781]; IFITM3 (BioGRID) [PMID 33961781]; IFNGR2 (BioGRID) [PMID 33961781]; IPPK (IntAct/BioGRID) [PMID 28514442, 33961781]; JPH1 (IntAct/BioGRID) [PMID 26186194, 28514442, 33961781]; LDAF1 (BioGRID) [PMID 33961781]; LMBR1L (BioGRID) [PMID 31073040]; LPAR1 (IntAct/BioGRID) [PMID 26186194, 28514442]; MALL (BioGRID) [PMID 33961781]; MCRS1 (IntAct/BioGRID) [PMID 26186194, 28514442, 33961781]; NAT8B (BioGRID) [PMID 33961781].
RTN2 interacts with NR2F2 (BioGRID) [PMID 33961781]; PLP1 (IntAct/BioGRID) [PMID 28514442]; RTN1 (IntAct/BioGRID/HPRD) [PMID 15286784, 28514442, 33961781]; RTN3 (BioGRID/HPRD) [PMID 15286784, 33961781]; RTN4 (IntAct/BioGRID/HPRD) [PMID 15286784, 26186194, 28514442, 33961781, 35271311]; SFT2D1 (BioGRID) [PMID 33961781]; SGCA (BioGRID) [PMID 33961781]; SVOPL (BioGRID) [PMID 33961781]; SYPL2 (IntAct/BioGRID) [PMID 28514442]; TMEM128 (IntAct/BioGRID) [PMID 28514442, 33961781]; TMEM169 (BioGRID) [PMID 33961781]; TMEM31 (BioGRID) [PMID 33961781]; TNFSF18 (BioGRID) [PMID 33961781]; TNKS (IntAct/BioGRID) [PMID 26186194, 28514442, 33961781]; TSPAN10 (BioGRID) [PMID 33961781]; TSPAN15 (BioGRID) [PMID 33961781]; VAPA (BioGRID) [PMID 35271311]; VTN (IntAct/BioGRID) [PMID 28514442, 33961781].
RTN2 is in a complex with SPAST (CORUM) [PMID 22232211].